resolution of meiotic recombination intermediates
Homo sapiens, Gene Ontology annotations

The cleavage and rejoining of intermediates, such as Holliday junctions, formed during meiotic recombination to produce two intact molecules in which genetic material has been exchanged.

Identifier: GO:0000712
Parent terms: is a meiosis I cell cycle process; part of reciprocal meiotic recombination
Aspect: biological process
Evidence codes: IBA biological aspect of ancestor; IEA electronic annotation; IMP mutant phenotype; ISS sequence or structural similarity; NAS non-traceable author statement

Genes annotated directly (8):
- FANCM (FA complementation group M): involved in, IMP PMID:20347428
- TEX11 (testis expressed 11): involved in, NAS PMID:30746471
- M1AP (meiosis 1 associated protein): involved in, NAS PMID:30746471
- C1orf146 (chromosome 1 open reading frame 146): involved in, NAS PMID:30746471
- CENPX (centromere protein X): involved in, IMP PMID:20347428; IBA
- SHOC1 (shortage in chiasmata 1): involved in, NAS PMID:30746471; IEA; ISS; IBA
- CENPS (centromere protein S): involved in, IMP PMID:20347428; IBA
- MEIOB (meiosis specific with OB-fold): involved in, ISS; IBA; IEA

Genes annotated directly: involved in, IBA (10):
- HFM1 (helicase for meiosis 1)
- EME1 (essential meiotic structure-specific endonuclease 1)
- ANKLE1 (ankyrin repeat and LEM domain containing 1)
- ERCC4 (ERCC excision repair 4, endonuclease catalytic subunit)
- EME2 (essential meiotic structure-specific endonuclease subunit 2)
- TOP2B (DNA topoisomerase II beta)
- MUS81 (MUS81 structure-specific endonuclease subunit)
- RMI1 (RecQ mediated genome instability 1)
- TOP2A (DNA topoisomerase II alpha)
- SLX4 (SLX4 structure-specific endonuclease subunit)

Complexes and other annotated entities (2):
- M1AP-SHOC1-SPO16-TEX11, male-linked meiotic recombination facilitating complex: involved in, NAS PMID:30746471
- SHOC1-SPO16-TEX11, meiotic recombination facilitating complex: involved in, NAS PMID:30746471
